Organism: Saccharomyces cerevisiae S288C
Source: Saccharomyces Genome Database phenotype annotations (part 2 of 2)

Genes whose perturbation gives this phenotype, continued:
- PHO85: null, classical genetics PMID:12077337; null, homozygous diploid PMID:31904504
- PIL1: null, systematic mutation set PMID:21179023
- PIM1: null, heterozygous diploid, systematic mutation set PMID:14718172
- PKH1: null, systematic mutation set PMID:21179023
- PKP1: null, systematic mutation set PMID:22511765
- PKR1: null, systematic mutation set PMID:21179023
- PMP3: null, systematic mutation set PMID:22511765; null, homozygous diploid, systematic mutation set PMID:24360837
- PMR1: null, classical genetics PMID:9571246; null, homozygous diploid PMID:16380504; null, homozygous diploid, systematic mutation set PMID:19129474; 1 more
- POF1: null, classical genetics PMID:22204397
- POM34: null, systematic mutation set PMID:21179023
- PPM2: null, systematic mutation set PMID:22511765
- PRS3: null, systematic mutation set, strong sensitivity PMID:14661025
- PSK1: null, systematic mutation set PMID:22511765
- PSP2: null, systematic mutation set PMID:21179023
- PSR2: null, heterozygous diploid, systematic mutation set PMID:14718172
- PTK2: null, systematic mutation set PMID:21179023; null, systematic mutation set PMID:22511765
- PUF6: null, systematic mutation set PMID:21179023
- PUN1 (Pun1p): null, systematic mutation set PMID:22511765
- RAD26: null, systematic mutation set PMID:21179023
- RAD34: null, heterozygous diploid, systematic mutation set PMID:14718172
- RAD54: null, systematic mutation set PMID:21179023
- RAD6: null, homozygous diploid PMID:31904504
- RAD61: null, systematic mutation set PMID:21179023
- RAD9: null, systematic mutation set PMID:21179023
- RAS2: null, systematic mutation set PMID:21179023
- RCI37: null, systematic mutation set PMID:22511765
- RCN1: null, homozygous diploid, systematic mutation set PMID:24360837
- RCY1: null, systematic mutation set PMID:22511765; null, homozygous diploid PMID:31904504
- RDH54: null, systematic mutation set PMID:21179023
- REG1: null, homozygous diploid, systematic mutation set PMID:19129474; null, classical genetics PMID:25730376
- REI1 (Rei1p): null, systematic mutation set, weak sensitivity PMID:14661025
- RER2: null, heterozygous diploid, systematic mutation set PMID:24360837
- RET2: null, heterozygous diploid, systematic mutation set PMID:14718172; reduction of function, competitive growth PMID:18622397; null, heterozygous diploid, systematic mutation set PMID:24360837
- RET3: reduction of function, competitive growth PMID:18622397
- RFT1: null, heterozygous diploid, systematic mutation set PMID:14718172
- RGC1: null, heterozygous diploid, systematic mutation set PMID:14718172
- RGD1: null, large-scale survey PMID:10407277; null, systematic mutation set, moderate sensitivity PMID:14661025; null, homozygous diploid PMID:16380504; 4 more
- RGL1: null, systematic mutation set PMID:22511765
- RGP1: null, systematic mutation set, moderate sensitivity PMID:14661025
- RIM101: null, systematic mutation set, weak sensitivity PMID:14661025; null, homozygous diploid PMID:16380504
- RIM13: null, systematic mutation set PMID:21179023
- RIM20: null, systematic mutation set PMID:21179023
- RIM21: null, heterozygous diploid, systematic mutation set PMID:14718172; null, systematic mutation set PMID:21179023
- RIM8: null, systematic mutation set, weak sensitivity PMID:14661025
- RIM9: null, systematic mutation set, weak sensitivity PMID:14661025
- RLM1: null, systematic mutation set, weak sensitivity PMID:14661025; null, homozygous diploid PMID:16380504; null, homozygous diploid, systematic mutation set PMID:19129474; 3 more
- ROM2: null, systematic mutation set, strong sensitivity PMID:14661025
- ROT1: reduction of function, classical genetics PMID:16567426
- ROT2: null, systematic mutation set, moderate sensitivity PMID:14661025; null, homozygous diploid, systematic mutation set PMID:19129474
- ROX3: null, homozygous diploid, systematic mutation set PMID:19129474
- RPA14: null, systematic mutation set PMID:21179023
- RPA34: null, systematic mutation set, moderate sensitivity PMID:14661025
- RPE1: null, homozygous diploid, systematic mutation set PMID:19129474
- RPL12A: null, homozygous diploid, systematic mutation set PMID:19129474; null, homozygous diploid, systematic mutation set PMID:24360837
- RPL13B: null, systematic mutation set, moderate sensitivity PMID:14661025
- RPL22A: null, homozygous diploid PMID:31904504
- RPL24B: null, homozygous diploid, systematic mutation set PMID:19129474
- RPL33A: reduction of function, competitive growth PMID:18622397
- RPL35A: null, systematic mutation set, weak sensitivity PMID:14661025
- RPL37A: null, homozygous diploid, systematic mutation set PMID:19129474
- RPN4: null, systematic mutation set, weak sensitivity PMID:14661025; null, systematic mutation set PMID:21179023; null, classical genetics PMID:21931558
- RPO41: null, heterozygous diploid, systematic mutation set PMID:14718172
- RPS14A (40S ribosomal protein uS11 RPS14A): reduction of function, systematic mutation set PMID:34663920
- RPS6A: null, homozygous diploid PMID:31904504
- RRD1: null, systematic mutation set, weak sensitivity PMID:14661025; null, systematic mutation set PMID:21179023
- RSM22: null, systematic mutation set, weak sensitivity PMID:14661025
- RTT106: null, heterozygous diploid, systematic mutation set PMID:14718172
- RUD3: null, systematic mutation set PMID:21179023
- RVS167: null, systematic mutation set PMID:22511765
- SAC1 (phosphatidylinositol-3-phosphatase SAC1): null, homozygous diploid, systematic mutation set PMID:19129474
- SAC3: null, homozygous diploid PMID:31904504
- SAC7: null, systematic mutation set, moderate sensitivity PMID:14661025; null, homozygous diploid, systematic mutation set PMID:19129474; null, systematic mutation set PMID:21179023; 1 more
- SAD1: null, heterozygous diploid, systematic mutation set PMID:14718172
- SAP155: null, systematic mutation set, moderate sensitivity PMID:14661025; null, systematic mutation set PMID:21179023
- SAP185: null, systematic mutation set PMID:21179023
- SAP190: null, systematic mutation set PMID:21179023
- SAP30: null, systematic mutation set PMID:21179023
- SAT4: reduction of function, systematic mutation set PMID:34663920
- SBE22: null, heterozygous diploid, systematic mutation set PMID:24360837
- SCJ1 (Scj1p): null, classical genetics PMID:9817751
- SCP160: null, heterozygous diploid, systematic mutation set PMID:24360837
- SCS2 (phosphatidylinositol-binding protein SCS2): null, classical genetics PMID:37509182
- SCS7: null, systematic mutation set, weak sensitivity PMID:14661025; null, systematic mutation set PMID:22511765
- SDS3: null, systematic mutation set PMID:22511765
- SEC11: reduction of function, competitive growth PMID:18622397
- SEC21: null, heterozygous diploid, systematic mutation set PMID:24360837
- SEC22: null, systematic mutation set PMID:21179023
- SEC26 (coatomer subunit beta): null, heterozygous diploid, systematic mutation set PMID:14718172; null, heterozygous diploid, systematic mutation set PMID:24360837
- SEC28: null, systematic mutation set, moderate sensitivity PMID:14661025; null, classical genetics PMID:18806213; null, systematic mutation set PMID:22511765
- SEC3: reduction of function, competitive growth PMID:18622397
- SEC61: conditional, classical genetics, permissive temperature (30°C) PMID:23044417; reduction of function, classical genetics PMID:23044417; reduction of function, classical genetics PMID:24314051
- SED1 (Sed1p): null, homozygous diploid, systematic mutation set PMID:24360837
- SEI1: null, homozygous diploid, systematic mutation set PMID:19129474; null, classical genetics PMID:26275961
- SET2: null, systematic mutation set PMID:21179023
- SET3: null, systematic mutation set, weak sensitivity PMID:14661025; null, classical genetics PMID:18487345; null, homozygous diploid, systematic mutation set PMID:19129474; 1 more
- SGO1: null, homozygous diploid PMID:31904504
- SGS1: null, homozygous diploid PMID:31904504
- SHE10 (She10p): null, systematic mutation set PMID:21179023
- SHP1: null, systematic mutation set, strong sensitivity PMID:14661025; null, homozygous diploid, systematic mutation set PMID:19129474; null, classical genetics PMID:21148305
- SHR5: null, systematic mutation set PMID:22511765
- SHY1: null, systematic mutation set, weak sensitivity PMID:14661025
- SIC1: reduction of function, systematic mutation set PMID:34663920
- SIF2: null, classical genetics PMID:18487345
- SIL1: null, homozygous diploid PMID:16380504; null, systematic mutation set PMID:21179023
- SIN4: null, homozygous diploid, systematic mutation set PMID:19129474; null, systematic mutation set PMID:21179023
- SIT4: null, systematic mutation set, moderate sensitivity PMID:14661025; null, heterozygous diploid, systematic mutation set PMID:24360837; reduction of function, systematic mutation set PMID:34663920
- SIW14: null, homozygous diploid, systematic mutation set PMID:19129474; null, systematic mutation set PMID:21179023
- SKN7: null, systematic mutation set, weak sensitivity PMID:14661025; null, systematic mutation set PMID:21179023
- SLA1: null, systematic mutation set PMID:22511765
- SLG1: null, systematic mutation set, strong sensitivity PMID:14661025; null, homozygous diploid PMID:16380504; null, systematic mutation set PMID:21179023; 1 more
- SLT2: null, systematic mutation set, strong sensitivity PMID:14661025; null, homozygous diploid PMID:16380504; null, homozygous diploid, systematic mutation set PMID:19129474; 5 more
- SLX8: null, homozygous diploid PMID:31904504
- SMI1: null, systematic mutation set, weak sensitivity PMID:14661025
- SMK1: null, classical genetics PMID:27462806
- SNF1: null, homozygous diploid PMID:31904504
- SNF2: null, systematic mutation set, moderate sensitivity PMID:14661025
- SNF3 (glucose sensor): null, systematic mutation set PMID:21179023
- SNF5: null, systematic mutation set, moderate sensitivity PMID:14661025; null, homozygous diploid PMID:31904504
- SNF6 (Snf6p): null, systematic mutation set, moderate sensitivity PMID:14661025
- SNF7: null, systematic mutation set, weak sensitivity PMID:14661025
- SNF8: null, systematic mutation set, weak sensitivity PMID:14661025
- SNT1: null, systematic mutation set, moderate sensitivity PMID:14661025; null, classical genetics PMID:18487345; null, systematic mutation set PMID:21179023
- SOD1: null, systematic mutation set, strong sensitivity PMID:14661025; null, classical genetics, aerobic conditions PMID:19129474; null, homozygous diploid, systematic mutation set PMID:19129474
- SOK1: null, classical genetics, decreased resistance to ER stress, induced by tunicamycin PMID:23167605
- SPA2: null, classical genetics PMID:18806213
- SPC2: null, homozygous diploid PMID:16380504
- SPF1: null, classical genetics PMID:11791712; null, systematic mutation set, strong sensitivity PMID:14661025; null, heterozygous diploid, systematic mutation set PMID:14718172; 5 more
- SPO22: null, systematic mutation set PMID:22511765
- SPS100: null, heterozygous diploid, systematic mutation set PMID:14718172
- SPS4: null, homozygous diploid PMID:16380504
- SPT20: null, systematic mutation set, moderate sensitivity PMID:14661025; null, systematic mutation set PMID:22511765
- SPT7 (SAGA histone acetyltransferase complex subunit SPT7): null, classical genetics, mild sensitivity PMID:20635087; null, systematic mutation set PMID:22511765
- SRB8: null, systematic mutation set PMID:21179023
- SRC1: null, homozygous diploid PMID:16380504; null, systematic mutation set PMID:21179023
- SRN2: null, systematic mutation set PMID:21179023; null, homozygous diploid PMID:31904504
- SSA1: null, systematic mutation set PMID:22511765
- SSB2: null, classical genetics PMID:30382435
- SSD1 (mRNA-binding translational repressor SSD1): null, systematic mutation set PMID:21179023
- SSH1: null, systematic mutation set PMID:21179023
- SSK1: null, systematic mutation set, moderate sensitivity PMID:14661025; null, homozygous diploid PMID:16380504; null, systematic mutation set PMID:21179023
- SSK2: null, homozygous diploid PMID:16380504; null, systematic mutation set PMID:21179023; null, homozygous diploid, systematic mutation set PMID:24360837; 1 more
- SSP2: null, systematic mutation set, strong sensitivity PMID:14661025
- STE2: null, heterozygous diploid, systematic mutation set PMID:14718172
- STE20: null, homozygous diploid, systematic mutation set PMID:19129474; null, systematic mutation set PMID:21179023; null, systematic mutation set PMID:22511765
- STE24: null, systematic mutation set, moderate sensitivity PMID:14661025
- STE50 (Ste50p): null, systematic mutation set PMID:21179023
- STF1: null, homozygous diploid, systematic mutation set PMID:19129474
- STP22: null, systematic mutation set, weak sensitivity PMID:14661025
- SUI1 (translation initiation factor eIF1): reduction of function, competitive growth PMID:18622397
- SWA2: null, systematic mutation set PMID:22511765
- SWC3: null, systematic mutation set PMID:21179023
- SWE1 (tyrosine protein kinase SWE1): null, systematic mutation set, weak sensitivity PMID:14661025; null, homozygous diploid PMID:16380504; null, systematic mutation set PMID:21179023; 1 more
- SWI3: null, systematic mutation set PMID:22511765; null, homozygous diploid PMID:31904504; reduction of function, systematic mutation set PMID:34663920
- SWI6: null, homozygous diploid, systematic mutation set PMID:19129474
- SWP82: null, heterozygous diploid, systematic mutation set PMID:14718172
- SWS2: null, systematic mutation set, weak sensitivity PMID:14661025
- SYT1: null, classical genetics, Inducing UPR with tunicamycin; reduced growth PMID:26966233
- TAL1: null, heterozygous diploid, systematic mutation set PMID:14718172
- TCB2: null, systematic mutation set PMID:21179023
- TCB3: null, homozygous diploid, systematic mutation set PMID:19129474; null, heterozygous diploid, systematic mutation set PMID:24360837
- TDA5: null, systematic mutation set, weak sensitivity PMID:14661025; null, homozygous diploid, systematic mutation set PMID:19129474
- TDP1 (tyrosyl-DNA phosphodiesterase 1): null, systematic mutation set PMID:21179023
- THP2: null, systematic mutation set PMID:21179023
- TIF11: reduction of function, competitive growth PMID:18622397
- TIM50: null, heterozygous diploid, systematic mutation set PMID:14718172
- TKL1: null, classical genetics, aerobic conditions, tunicamycin sensitivity is partially rescued under anaerobic conditions PMID:19129474; null, homozygous diploid, systematic mutation set PMID:19129474
- TMA17: null, classical genetics PMID:25042801
- TOF1: null, heterozygous diploid, systematic mutation set PMID:14718172
- TPO1: null, systematic mutation set, strong sensitivity PMID:14661025; null, systematic mutation set PMID:22511765
- TPS2 (trehalose-phosphatase TPS2): null, systematic mutation set PMID:22511765
- TRA1: dominant negative, classical genetics PMID:20635087
- TRM1: null, systematic mutation set PMID:21179023
- TRM10: null, systematic mutation set, weak sensitivity PMID:14661025
- TRM7: null, systematic mutation set PMID:21179023
- TUB3 (alpha-tubulin TUB3): null, systematic mutation set PMID:21179023
- TUF1: null, heterozygous diploid, systematic mutation set PMID:14718172
- TUP1: null, classical genetics PMID:35123133
- TUS1: null, systematic mutation set PMID:22511765
- TVP15: null, heterozygous diploid, systematic mutation set PMID:14718172
- UBA4: null, heterozygous diploid, systematic mutation set PMID:14718172
- UBC13: null, systematic mutation set PMID:21179023
- UBC4: null, systematic mutation set, weak sensitivity PMID:14661025
- UBC5: null, systematic mutation set PMID:21179023
- UBP13: null, systematic mutation set PMID:21179023
- UBP14: null, homozygous diploid, systematic mutation set PMID:19129474
- UBP3: null, systematic mutation set PMID:21179023; null, systematic mutation set PMID:22511765
- UBP6: null, heterozygous diploid, systematic mutation set PMID:14718172
- UBR1: null, systematic mutation set PMID:21179023
- UBX2: null, homozygous diploid PMID:16380504; null, homozygous diploid PMID:31904504
- UFO1: null, systematic mutation set, moderate sensitivity PMID:14661025
- UME1: null, homozygous diploid PMID:31904504
- UMP1: null, classical genetics PMID:18806213
- URE2: null, classical genetics, decreased resistance to ER stress, induced by tunicamycin PMID:23167605; null, homozygous diploid PMID:31904504
- UTH1: null, classical genetics PMID:20070376
- VAC14 (Vac14p): null, systematic mutation set PMID:21179023
- VAC8: null, systematic mutation set PMID:21179023
- VAM6: null, systematic mutation set, moderate sensitivity PMID:14661025
- VAM7: null, systematic mutation set, moderate sensitivity PMID:14661025
- VAN1: null, systematic mutation set PMID:22511765
- VHS1: null, systematic mutation set PMID:22511765
- VHS3: null, heterozygous diploid, systematic mutation set PMID:14718172
- VID22: null, systematic mutation set PMID:21179023
- VID28: null, systematic mutation set PMID:22511765
- VMA10: null, systematic mutation set, moderate sensitivity PMID:14661025
- VMA11: null, systematic mutation set, strong sensitivity PMID:14661025
- VMA13: null, systematic mutation set, strong sensitivity PMID:14661025; null, homozygous diploid, systematic mutation set PMID:19129474; null, homozygous diploid PMID:31904504
- VMA16: null, systematic mutation set, strong sensitivity PMID:14661025; null, systematic mutation set PMID:22511765; null, homozygous diploid PMID:31904504
- VMA2 (H(+)-transporting V1 sector ATPase subunit B): null, systematic mutation set, strong sensitivity PMID:14661025; null, homozygous diploid PMID:31904504
- VMA21: null, systematic mutation set, strong sensitivity PMID:14661025; null, homozygous diploid, systematic mutation set PMID:19129474; null, homozygous diploid PMID:31904504
- VMA22: null, systematic mutation set, strong sensitivity PMID:14661025
- VMA3: null, systematic mutation set, strong sensitivity PMID:14661025; null, homozygous diploid PMID:31904504
- VMA4: null, systematic mutation set, strong sensitivity PMID:14661025
- VMA5: null, systematic mutation set, moderate sensitivity PMID:14661025
- VMA6: null, systematic mutation set, moderate sensitivity PMID:14661025
- VMA7: null, systematic mutation set, strong sensitivity PMID:14661025
- VMA8: null, systematic mutation set, strong sensitivity PMID:14661025
- VMS1: null, systematic mutation set PMID:22511765
- VPH1: null, homozygous diploid PMID:31904504
- VPH2: null, systematic mutation set, moderate sensitivity PMID:14661025; null, homozygous diploid, systematic mutation set PMID:19129474
- VPS1: null, homozygous diploid, systematic mutation set PMID:19129474; null, systematic mutation set PMID:22511765; null, homozygous diploid PMID:31904504
- VPS13 (membrane morphogenesis protein VPS13): null, homozygous diploid, systematic mutation set PMID:24360837
- VPS15: null, systematic mutation set PMID:22511765
- VPS16: null, systematic mutation set PMID:22511765; null, homozygous diploid PMID:31904504
- VPS20: null, homozygous diploid, systematic mutation set PMID:19129474
- VPS21: null, systematic mutation set PMID:21179023
- VPS24: null, homozygous diploid PMID:31904504
- VPS25: null, systematic mutation set, weak sensitivity PMID:14661025
- VPS27: null, homozygous diploid, systematic mutation set PMID:19129474
- VPS3: null, homozygous diploid PMID:31904504
- VPS30: null, homozygous diploid PMID:16380504; null, homozygous diploid, systematic mutation set PMID:24360837
- VPS33: null, homozygous diploid, systematic mutation set PMID:19129474
- VPS34: null, homozygous diploid, systematic mutation set PMID:19129474; null, systematic mutation set PMID:22511765
- VPS36: null, systematic mutation set, weak sensitivity PMID:14661025
- VPS4: null, homozygous diploid PMID:31904504
- VPS41: null, homozygous diploid, systematic mutation set PMID:19129474
- VPS45: null, homozygous diploid, systematic mutation set PMID:19129474; null, homozygous diploid PMID:31904504
- VPS51: null, homozygous diploid PMID:31904504
- VPS53: null, systematic mutation set PMID:21179023
- VPS54: null, homozygous diploid, systematic mutation set PMID:19129474; null, systematic mutation set PMID:22511765
- VPS60: null, homozygous diploid PMID:31904504
- VPS63: null, systematic mutation set, moderate sensitivity PMID:14661025
- VPS64: null, homozygous diploid, systematic mutation set PMID:19129474; null, homozygous diploid, systematic mutation set PMID:24360837
- VPS65: null, systematic mutation set PMID:22511765; null, homozygous diploid PMID:31904504
- VPS74: reduction of function, systematic mutation set PMID:34663920; null, classical genetics PMID:34821548
- VPS8: null, homozygous diploid, systematic mutation set PMID:19129474; null, systematic mutation set PMID:21179023
- VPS9: null, homozygous diploid, systematic mutation set PMID:19129474; null, systematic mutation set PMID:21179023
- VRP1: null, systematic mutation set PMID:22511765; null, homozygous diploid PMID:31904504
- VTS1: null, systematic mutation set, weak sensitivity PMID:14661025
- WHI2: null, systematic mutation set PMID:22511765
- WSC3: null, systematic mutation set PMID:22511765
- XRS2: null, homozygous diploid, systematic mutation set PMID:19129474
- YAL004W: null, systematic mutation set PMID:22511765
- YAP1: null, homozygous diploid, systematic mutation set PMID:19129474; null, systematic mutation set PMID:21179023
- YAP3: null, homozygous diploid, systematic mutation set PMID:19129474
- YBL083C: null, homozygous diploid PMID:16380504; null, homozygous diploid PMID:31904504
- YBL094C: null, systematic mutation set PMID:22511765
- YBR242W: null, heterozygous diploid, systematic mutation set PMID:14718172; null, homozygous diploid, systematic mutation set PMID:24360837
- YCL007C: null, homozygous diploid PMID:31904504
- YDL204W-A: null, classical genetics PMID:37164009
- YDR442W: null, systematic mutation set, weak sensitivity PMID:14661025; null, homozygous diploid PMID:31904504
- YEL010W: null, heterozygous diploid, systematic mutation set PMID:14718172
- YFL032W: null, systematic mutation set, strong sensitivity PMID:14661025; null, heterozygous diploid, systematic mutation set PMID:14718172; null, homozygous diploid, systematic mutation set PMID:24360837
- YGL024W: null, systematic mutation set, weak sensitivity PMID:14661025
- YGL081W: null, systematic mutation set PMID:21179023
- YGR016C-A: null, classical genetics PMID:37164009
- YGR050C: null, systematic mutation set PMID:22511765
- YGR190C: null, heterozygous diploid, systematic mutation set PMID:14718172
- YGR237C: null, systematic mutation set PMID:21179023
- YHL005C: null, systematic mutation set PMID:22511765
- YHR022C: null, heterozygous diploid, systematic mutation set PMID:14718172
- YHR112C: null, heterozygous diploid, systematic mutation set PMID:14718172; null, systematic mutation set PMID:22511765
- YHR139C-A (uncharacterized protein): null, heterozygous diploid, systematic mutation set PMID:24360837
- YIA6: null, systematic mutation set PMID:22511765
- YIL028W: null, heterozygous diploid, systematic mutation set PMID:14718172; null, systematic mutation set PMID:22511765
- YIL092W: null, systematic mutation set PMID:22511765
- YIR016W: null, homozygous diploid PMID:31904504
- YJR084W: null, systematic mutation set PMID:21179023
- YJR087W: null, systematic mutation set PMID:21179023
- YJU3: null, heterozygous diploid, systematic mutation set PMID:14718172
- YKL107W: null, heterozygous diploid, systematic mutation set PMID:14718172
- YKL118W: null, systematic mutation set, strong sensitivity PMID:14661025; null, homozygous diploid PMID:31904504
- YKL162C-A: null, systematic mutation set, moderate sensitivity PMID:14661025
- YML119W: null, systematic mutation set PMID:21179023
- YMR007W: null, systematic mutation set, moderate sensitivity PMID:14661025; null, heterozygous diploid, systematic mutation set PMID:14718172; null, homozygous diploid PMID:16380504; 2 more
- YMR294W-A: null, homozygous diploid PMID:16380504
- YNL040C-A (uncharacterized protein): null, classical genetics PMID:37164009
- YNL296W: null, homozygous diploid PMID:31904504
- YOL037C: null, heterozygous diploid, systematic mutation set PMID:14718172
- YOL050C: null, heterozygous diploid, systematic mutation set PMID:14718172
- YOR199W: null, systematic mutation set, strong sensitivity PMID:14661025
- YOR331C: null, homozygous diploid PMID:31904504
- YPL229W: null, heterozygous diploid, systematic mutation set PMID:14718172
- YPR127W: null, heterozygous diploid, systematic mutation set PMID:14718172
- YPR170C: null, systematic mutation set, weak sensitivity PMID:14661025
- YPT11: null, systematic mutation set, weak sensitivity PMID:14661025
- YPT7: null, homozygous diploid, systematic mutation set PMID:19129474; null, homozygous diploid, systematic mutation set PMID:24360837
- YRF1-6: null, heterozygous diploid, systematic mutation set PMID:14718172
- ZRT2: null, heterozygous diploid, systematic mutation set PMID:14718172

Phenotype: resistance to chemicals: decreased (tunicamycin)
Parent terms: is a resistance to chemicals: decreased
